Organism: Homo sapiens
Source: Enrichr library HuBMAP ASCTplusB augmented 2022
Set type: marker genes of a cell type
Resource: https://hubmapconsortium.github.io/ccf-asct-reporter/

Genes (102):
TMEM109, CTSA, UNC93B1, RASSF3, RHOA, TMBIM6, NFKBIA, LAPTM4A, ATP6V0E1, IFIH1, HEG1, RELN, B2M, CD59, CTSD, PLPP1, PLSCR1, MYH9, ELF1, TPP1, SUCLG2, NEK7, CSRNP1, IKBKE, FYCO1,
HLA-C, ZFP36L2, PSAP, GYG1, RRAS, MFSD1, MBNL1, CTDSP1, CD164, SERPINB6, CAPZB, GNS, HLA-A, LGALS1, LHFPL2, CAPG, DDX60, TGFB1, CRTAP, HLA-B, UBA7, SWAP70, EMP3, IL13RA1, SCAMP2,
HMOX1, CAP1, ITGA5, GRN, AXL, LAMP1, IL6ST, TRIM21, PLEKHO2, BAG3, SQOR, TNS3, TNFAIP3, EFCAB14, ITGAV, TCIRG1, HADHB, CYBRD1, JAK1, WDR1, PXDC1, MYL12A, EHD4, TMCO4, TLN1,
MYOF, CTSO, LRP10, SDCBP, STOM, BTD, CD9, PSMB8, STAT1, ACVR1, PARP12, NMI, ENG, VAMP3, SCPEP1, SYPL1, RGS10, TAGLN2, DERA, S100A11, SIPA1, TGFBR2, IFNGR1, HLA-E, RHOC,
CD58, ANXA5

Gene set: Inh L1 PAX6 MIR101-1 - Brain
